Organism: Mus musculus
Source: miEAA, miRTarBase mature

microRNAs (24):
mmu-miR-467f, mmu-miR-5135, mmu-miR-466f-3p, mmu-miR-1843b-5p, mmu-miR-3108-5p, mmu-miR-3082-5p, mmu-miR-539-5p, mmu-miR-7068-3p, mmu-miR-665-3p, mmu-miR-329-3p, mmu-miR-759, mmu-miR-139-5p, mmu-miR-362-3p, mmu-miR-1894-3p, mmu-miR-764-3p, mmu-miR-466q, mmu-miR-382-5p, mmu-miR-3089-5p, mmu-miR-1195, mmu-miR-669c-3p, mmu-miR-7023-3p, mmu-miR-466i-3p, mmu-miR-7018-3p, mmu-miR-804

microRNA set: Akap5
